Organism: Macaca mulatta
Source: Gene Ontology annotations
Aspect: molecular function
Evidence codes: IEA electronic annotation

Genes annotated directly (1):
- CALCR: enables, IEA

GO term: calcitonin binding
Binding to calcitonin, a peptide hormone responsible for reducing serum calcium levels by inhibiting osteoclastic bone reabsorption and promoting renal calcium excretion. It is synthesized and released by the C cells of the thyroid.
Identifier: GO:0032841
Parent terms: is a calcitonin family binding
